congenital structural myopathy
Drosophila melanogaster, Alliance of Genome Resources disease annotations

A myopathy that is characterized by hypotonia, muscle weakness, and delayed development of motor skills.

Identifier: DOID:422
Synonyms: congenital fiber type disproportion myopathy; congenital non progressive myopathies; congenital non-progressive myopathy; congenital structural myopathies
Parent terms: is a physical disorder; is a congenital myopathy; is a Developmental Disease
Child terms with annotated genes: myofibrillar myopathy (18); congenital myopathy 1B (1); autosomal recessive centronuclear myopathy (2); centronuclear myopathy 2 (1); centronuclear myopathy 1 (3); centronuclear myopathy X-linked (4); centronuclear myopathy (10)
Evidence codes: IEA electronic annotation

Associated genes (3):
- mtm (myotubularin): implicated via orthology, IEA based on MTM1 (Hsa)
- Act88F (Actin 88F): implicated, CEA (Act88F<M320>) PMID:20452215; CEA (Act88F<G268D>) PMID:20452215; CEA (Act88F<R256C>) PMID:20452215; 1 more
- nau (nautilus): implicated via orthology, IEA based on MYF6 (Hsa)

Further genes annotated to more specific terms (28):
- Alr (Augmenter of liver regeneration)
- Amph (Amphiphysin)
- bt (bent)
- CG13133 (uncharacterized protein)
- CG1812 (uncharacterized protein)
- CG3632 (uncharacterized protein)
- CG4461 (uncharacterized protein)
- CG5026 (uncharacterized protein)
- cher (cheerio)
- Drp1 (Dynamin related protein 1)
- EDTP (Egg-derived tyrosine phosphatase)
- Hil (Hillarin)
- Hsp22 (Heat shock protein 22)
- Hsp23 (Heat shock protein 23)
- Hsp26 (Heat shock protein 26)
- Hsp67Ba (Heat shock gene 67Ba)
- Hsp67Bc (Heat shock gene 67Bc)
- l(2)efl (lethal (2) essential for life)
- Mlc2 (Myosin light chain 2)
- Mtmr6 (Myotubularin related protein 6)
- Pyroxd1 (Pyridine nucleotide-disulfide oxidoreductase domain 1)
- RyR (Ryanodine receptor)
- shi (shibire)
- sls (sallimus)
- stv (starvin)
- Svil (Supervillin)
- unc-45 (uncoordinated 45)
- Zasp52 (Z band alternatively spliced PDZ-motif protein 52)
